Organism: Homo sapiens
Source: Enrichr library ARCHS4 TFs Coexp
Set type: genes whose expression correlates most with the named gene across public RNA-seq samples
Resource: http://amp.pharm.mssm.edu/archs4

Genes (299):
EVI2B, HLA-A, NOD2, ADAM8, SEPTIN1, IFITM2, DEF6, ARHGAP4, FGD2, SNX20, RASGRP4, AKNA, CYTH1, CYTIP, LILRA1, SIGLEC5, SMCHD1, CLEC7A, FMNL1, PRKD2, ARHGAP15, ICAM3, SP140L, THEMIS2, RUNX3,
APOL3, STARD5, DAZAP2, TAP2, LILRA5, RGS2, FFAR2, RAC2, TLR4, PSMB9, CASP4, ACAP1, OR52K3P, LRRK2, PTAFR, AOAH, ARHGAP30, BTN3A1, RNF166, FCGR3A, MYO1G, NFAM1, PLEKHA2, SELPLG, CASP1,
IFI16, GLT1D1, ADCY7, PIK3R5, BTG1, FCGR3B, DPEP2, TMEM71, PARP14, EPSTI1, DOK3, ITK, SAMHD1, GMIP, ITGA4, SSH2, MYD88, ITGAX, CYBC1, TNFRSF1B, LIMD2, RIPOR2, SAMD9, SIRPB2, ISG20,
CD53, CDC42SE1, CFLAR, SH3BP2, TEP1, CXCR2, SEMA4D, ZDHHC18, INPP5D, LRRC25, LITAF, TLR1, ADGRE5, GCA, HLA-C, APOBEC3A, SIRPB1, RASSF5, PLCB2, BANK1, PTPRJ, SECTM1, IFIH1, PIK3CD, B2M,
VSIR, GIMAP8, BTN3A3, GMFG, SLC12A6, PSTPIP1, FPR2, SASH3, CD300A, IKZF1, HCLS1, ABTB1, PIK3AP1, SLC12A9, FCGR2C, RCSD1, RESF1, FYB1, GPR65, GBP4, TBC1D10C, TRIM38, OAS1, NLRC3, IL2RG,
HLA-E, LST1, STK4, DENND2D, ATG16L2, GIMAP1, RASSF2, DTX3L, OAS2, PARP9, CORO1A, CTB-133G6.1, WAS, TAGAP, RGS19, CARD11, SORL1, FGD3, FLI1, ITSN2, CSK, RASGRP2, APBB1IP, CTD-2207O23.3, CYLD,
WIPF1, IRF9, GBP2, ZBP1, ALOX5, ETS1, LCP1, ARHGDIB, FCRL1, ITGAL, TXNIP, LCP2, PARP12, PSD4, DENND1C, NLRC5, JAK3, GVINP1, TRIM21, ADGRE2, CFP, S1PR4, IRF2, IFI44, STK17B,
ARHGAP25, DOCK2, STX11, CSF2RB, ARHGAP27, NCF4, KIAA0040, HCK, HVCN1, SMAP2, ARHGAP9, IL16, HLA-DRB1, CARD8, MX1, PARP8, XPO6, LSP1, RHOG, CXCR1, RPSAP51, LAPTM5, CLEC2D, TRIM22, IKZF3,
TLR6, AQP9, TLR2, TMC8, GIMAP4, LILRA6, MEFV, DOCK8, GBP5, LILRB3, MBNL1, SP140, CYTH4, CPPED1, BTK, MPEG1, SYK, LGALS9, PTPN22, TLR8, P2RY13, IL10RA, CD74, TRANK1, MYO1F,
IRF1, VNN2, CD37, FCGR2B, LYN, NIBAN1, MOB3A, SP100, RNF149, PTPRC, C19orf38, TMEM154, EVI2A, IFIT3, IL7R, UBE2L6, TRAF3IP3, CCDC88B, LILRB2, OAS3, FGR, FGL2, NMI, STAT2, FPR1,
ADGRE3, CD48, APOL6, XAF1, NCF1, AC018755.18, PTK2B, TTI1, CASP8, HLA-B, ANKRD44, VAV1, ALOX5AP, ARHGEF1, P2RY10, ARHGAP45, NCF1C, SAMD9L, RNASET2, RASAL3, STAT6, PTPN6, STK10, IL17RA, TNFSF10,
ARRB2, HCG27, TNFRSF10C, IRF7, MLKL, RASSF3, PTPRCAP, MXD1, AC009950.1, NCF1B, DDX60L, CD3E, SIGLEC14, PARVG, TAP1, NCKAP1L, CEACAM3, GPSM3, JAML, NADK, CTSS, NCF2, SELL, MNDA

Gene list: SP110 human tf ARCHS4 coexpression
